Cell type: immature B cell, bone marrow
Species: Homo sapiens
Database: Human Reference Atlas ASCT+B tables
Located in: Bone marrow
Organ: bone marrow
References: https://doi.org/10.3389/fimmu.2012.00302

Gene markers (4):
CD19, IGHM, MS4A1, PAX5

Protein markers (7):
- IgM+/-
- CD27+
- IgD+/-
- CD19+
- CD21+
- CD20+
- CD22+
